Organism: Xenopus laevis
Source: Gene Ontology annotations
Aspect: molecular function
Evidence codes: IEA electronic annotation; ISS sequence or structural similarity

Genes annotated directly (2):
- agk.L: enables, IEA
- agk.S: enables, IEA; ISS

GO term: acylglycerol kinase activity
Catalysis of the reaction: ATP + acylglycerol = ADP + acyl-sn-glycerol 3-phosphate.
Identifier: GO:0047620
Parent terms: is a kinase activity; is a phosphotransferase activity, alcohol group as acceptor
